CLCA1 (Homo sapiens): relations recorded in curated interaction databases

CLCA1 interacts with CFTR (IntAct/BioGRID) [PMID 17110338]; FCGBP (IntAct) [PMID 20423149]; IGHA1 (IntAct) [PMID 20423149]; IGHG1 (IntAct) [PMID 20423149]; ITGB4 (HPRD) [PMID 12110680, 14512419, 15987802]; KCNMB1 (BioGRID/HPRD) [PMID 11994272].